Organism: Homo sapiens
Source: MSigDB 2026.2.Hs, GO biological process

Members (9):
F2, HES5, LDLR, MBD1, MIR181B1, MIR181C, NOG, NR1D1, TREM2

Set: GOBP_NEGATIVE_REGULATION_OF_ASTROCYTE_DIFFERENTIATION
negative regulation of astrocyte differentiation
Exact source: GO:0048712
